Cisatracurium Besylate
Homo sapiens, Harmonizome dataset HMDB Metabolites of Enzymes

The (1R,1'R,2R,2'R)-diastereoisomer of atracurium besylate. Commercial preparations of atracurium are mixtures of 10 stereoisomers, of which cisatracurium generally constitutes about 15%. Cisatracurium besylate is about 3 times more potent than the mixture of atracurium isomers as a neuromuscular blocking agent, and is used as a muscle relaxant for endotracheal intubation, to aid controlled ventilation, and in general anaesthesia. (Chemical Entities of Biological Interest Ontology, CHEBI_3721)

Link: http://www.hmdb.ca/metabolites/HMDB14705
Set type: metabolite
Association: protein-metabolite associations by manual literature curation
Measurement: association by literature curation

Genes (1):
CHRNA2
